Organism: Homo sapiens
Source: Enrichr library PhenGenI Association 2021
Set type: genes mapped to variants associated with a trait
Resource: https://www.ncbi.nlm.nih.gov/gap/phegeni

Genes (17):
- ZP3 (zona pellucida glycoprotein 3)
- SSC4D (scavenger receptor cysteine rich family member with 4 domains)
- TRC-GCA5-1 (tRNA-Cys (anticodon GCA) 5-1)
- HTR2A-AS1 (HTR2A antisense RNA 1)
- DIRC1 (disrupted in renal carcinoma 1)
- FRG2EP (FSHD region gene 2 family member E, pseudogene)
- MIR548AV (microRNA 548av)
- HTR2A (5-hydroxytryptamine receptor 2A)
- MINAR1 (membrane integral NOTCH2 associated receptor 1)
- TRAPPC2L (trafficking protein particle complex subunit 2L)
- COL3A1 (collagen type III alpha 1 chain)
- KCNIP4 (potassium voltage-gated channel interacting protein 4)
- MIR663A (microRNA 663a)
- MIR4781 (microRNA 4781)
- FBXO15 (F-box protein 15)
- CDCP2 (CUB domain containing protein 2)
- MX2 (MX dynamin like GTPase 2)

Gene set: Lewy Bodies
